Tfap2b (transcription factor AP-2 beta)
Mus musculus, TFLink, small-scale evidence

Targets (1):
- Adipoq (adiponectin, C1Q and collagen domain containing): inferred by curator [TRRUST]; PMID 16954217, 29087512
